Phenotype: Presyncope
Species: Homo sapiens
Database: Human Phenotype Ontology gene annotations
Description: Presyncope is a state of lightheadedness, muscular weakness, blurred vision, and feeling faint. Presyncope is most often cardiovascular in cause.
Identifier: HP:0031972
Parent terms: is a Abnormal cardiovascular system physiology

Genes with this phenotype in their diseases (5):
- TMEM43 (transmembrane protein 43): arrhythmogenic right ventricular dysplasia 5 (OMIM:604400)
- KCND3 (potassium voltage-gated channel subfamily D member 3): Brugada syndrome 9 (OMIM:616399, 1/2)
- KCNJ2 (potassium inwardly rectifying channel subfamily J member 2): short QT syndrome type 3 (OMIM:609622, 1/4)
- CDH2 (cadherin 2): arrhythmogenic right ventricular dysplasia, familial, 14 (OMIM:618920, 2/7)
- PLCG2 (phospholipase C gamma 2): familial cold autoinflammatory syndrome 3 (OMIM:614468, 12/20)
